# monocyte activation

Organism: Rattus norvegicus
Source: Gene Ontology annotations
Aspect: biological process
Evidence codes: IDA direct assay; IEA electronic annotation; IEP expression pattern; ISO sequence orthology; ISS sequence or structural similarity

The change in morphology and behavior of a monocyte resulting from exposure to a cytokine, chemokine, cellular ligand, or soluble factor.

Genes annotated directly (7):
- Nfkbiz (NFKB inhibitor zeta): involved in, IEA; ISO
- Hyal2 (hyaluronidase 2): involved in, ISS; ISO
- Adam10 (ADAM metallopeptidase domain 10): involved in, ISO
- Spn (sialophorin): involved in, IEP PMID:9400815
- Foxp1 (forkhead box P1): involved in, IEA; ISO
- Adam9 (ADAM metallopeptidase domain 9): involved in, ISO
- Npy (neuropeptide Y): involved in, IDA PMID:15342191

Further genes annotated to more specific terms (1):
Dysf

Identifier: GO:0042117
Parent terms: is a myeloid leukocyte activation
Child terms with annotated genes: monocyte activation involved in immune response (1)
